Phenotype: Congenital hypertrophy of left ventricle
Species: Homo sapiens
Database: Human Phenotype Ontology gene annotations
Identifier: HP:0005129
Parent terms: is a Left ventricular hypertrophy

Genes with this phenotype in their diseases (1):
- ABCC9 (ATP binding cassette subfamily C member 9): hypertrichotic osteochondrodysplasia Cantu type (OMIM:239850)
